Chionoecetes opilio: curated Gene Ontology annotations
Source: UniProt-GOA
Evidence codes: IDA direct assay; ISS sequence or structural similarity

ATP hydrolysis activity (molecular function, GO:0016887)
- P86700 (Actin, muscle): enables, ISS

arginine kinase activity (molecular function, GO:0004054)
- P86699 (Arginine kinase): enables, ISS

protein homodimerization activity (molecular function, GO:0042803)
- TM1 (Tropomyosin): enables, IDA PMID:20198602

endoplasmic reticulum membrane (cellular component, GO:0005789)
- P86911 (Sarcoplasmic/endoplasmic reticulum calcium ATPase): located in, ISS

sarcoplasmic reticulum membrane (cellular component, GO:0033017)
- P86911: located in, ISS
